Mantle cell lymphoma
Homo sapiens, Enrichr library Rare Diseases AutoRIF ARCHS4 Predictions

Set type: genes associated with a disease
Resource: https://amp.pharm.mssm.edu/geneshot/

Genes (200):
ABCA7 ACAP1 ADAM8 ADCY7 ADGRE5 ADORA2A AKNA ALOX5 AOAH AP5B1 APBB1IP APOBR ARAP1 ARHGAP25 ARHGAP27 ARHGAP30 ARHGAP4 ARHGAP45 ARHGAP9 ARHGEF1 ARHGEF2 ARRB2 ATP2A3 BCL3 CARD11
CARMIL2 CCDC88B CD37 CD4 CD48 CD53 CDC42SE1 CHST11 CORO1A COTL1 CRTC2 CSF2RB CSK CTSS CYBA CYBC1 CYTH1 CYTH4 DEF6 DENND1C DENND4B DOCK2 DOCK8 DOK3 EFHD2
EHBP1L1 EHD1 ELF4 ELL EVI2B FBRS FERMT3 FGR FMNL1 FNBP1 GBP2 GMIP GNAI2 GPSM3 GRK2 GRK6 HCK HCLS1 HLA-A HLA-B HLA-DRB1 HLA-E ICAM3 IKZF1 IL10RA
IL17RA IL4R INPP5D IRF1 IRF5 IRF7 ITGAX JAK3 KLF13 LAPTM5 LCP1 LCP2 LGALS9 LILRB1 LILRB2 LILRB3 LIMD2 LITAF LRCH4 LSP1 LYN MAN2B1 MAP4K1 MGAT1 MOB3A
MX2 MYO1F MYO1G MYO9B NADK NBEAL2 NCF1 NCF1B NCF1C NCF2 NCF4 NCKAP1L NFKB1 NFKB2 NFKBIE NLRC5 NOD2 NRROS OAS2 OGFR OSCAR PARP10 PARVG PIK3AP1 PIK3CD
PIK3R5 PILRA PLCB2 PLEKHO1 PLEKHO2 PPM1M PPP1R18 PPP6R1 PRKCD PRMT2IP PSD4 PTK2B PTPN6 RAB35 RAC2 RAPGEF1 RASAL3 RASGRP2 RASSF5 RCSD1 RELB RELT RFTN1 RGS14 RHOG
RIN3 RNF19B RPS6KA1 RUNX3 SASH3 SBNO2 SELPLG SEPTIN9 SH3BP1 SHKBP1 SIGLEC9 SIPA1 SLC15A3 SMAP2 SPI1 STAT5A STAT5B STAT6 STK40 STX11 STXBP2 SUN2 SYK TAP1 TCIRG1
TFEB TGFB1 THEMIS2 TLR2 TLR8 TLR9 TMC6 TMC8 TNFRSF14 TNFRSF1B TNIP1 TRAF1 TRAPPC10 TRIM25 TYK2 UBALD2 UNC13D UNC93B1 VASP VAV1 VSIR WAS WDFY4 WIPF1 ZC3H12A
